microRNA set: GO0071372 cellular response to follicle stimulating hormone stimulus
Species: Rattus norvegicus
Database: miEAA, miRWalk GO mature

microRNAs (2):
rno-miR-34a-5p rno-miR-1-3p
